GO term: retina development in camera-type eye
Species: Mus musculus
Database: Gene Ontology annotations
Description: The process whose specific outcome is the progression of the retina over time, from its formation to the mature structure. The retina is the innermost layer or coating at the back of the eyeball, which is sensitive to light and in which the optic nerve terminates.
Identifier: GO:0060041
Synonyms: retina development in camera-style eye
Parent terms: is a animal gross anatomical part developmental process; part of camera-type eye development
Child terms with annotated genes: retinal pigment epithelium development (13); neural retina development (88); retina morphogenesis in camera-type eye (86); retina vasculature development in camera-type eye (31)
Aspect: biological process
Evidence codes: IBA biological aspect of ancestor; IDA direct assay; IEA electronic annotation; IEP expression pattern; IGI genetic interaction; IMP mutant phenotype; ISO sequence orthology; ISS sequence or structural similarity

Genes annotated directly (99):
- Ache (acetylcholinesterase): acts upstream of or within, IMP PMID:15579149
- Pou4f2 (POU domain, class 4, transcription factor 2): acts upstream of or within, IMP (results in development of retina) PMID:8637595; IMP (results in development of retina) PMID:9630743
- Lhx1 (LIM homeobox protein 1): involved in, IEP PMID:10741426
- Saxo6 (stabilizer of axonemal microtubules 6): acts upstream of or within, IMP (results in development of retina) PMID:21052544 | involved in, IBA
- Ttll5 (tubulin tyrosine ligase-like family, member 5): acts upstream of or within, ISO PMID:24791901
- Tulp1 (TUB like protein 1): acts upstream of or within, IMP (results in development of retina) PMID:21052544
- Sox8 (SRY (sex determining region Y)-box 8): acts upstream of or within, IGI with Sox9 (results in development of retina) PMID:19490914
- Calb1 (calbindin 1): involved in, IEP PMID:10741426
- Sox9 (SRY (sex determining region Y)-box 9): acts upstream of or within, IGI with Sox8 (results in development of retina) PMID:19490914
- Bmpr1b (bone morphogenetic protein receptor, type 1B): acts upstream of or within, IMP (results in development of retina) PMID:12654290
- Tgif2 (TGFB-induced factor homeobox 2): acts upstream of or within, IDA (results in development of retina) PMID:18926818 | involved in, IEA
- Lif (leukemia inhibitory factor): involved in, ISO
- Mfrp (membrane frizzled-related protein): acts upstream of or within, IMP PMID:21052544
- Mertk (MER proto-oncogene tyrosine kinase): acts upstream of or within, IMP (results in development of retina) PMID:21052544
- Tbc1d32 (TBC1 domain family, member 32): acts upstream of or within, IMP PMID:20159594
- Rbp4 (retinol binding protein 4, plasma): acts upstream of or within, IMP PMID:11562477
- Nectin1 (nectin cell adhesion molecule 1): acts upstream of or within, IMP (results in development of retina) PMID:15728677
- Rarg (retinoic acid receptor, gamma): acts upstream of or within, IGI with Rarb (results in development of retina) PMID:8681798
- Rpe65 (retinal pigment epithelium 65): acts upstream of or within, IMP PMID:21052544
- Cacna1f (calcium channel, voltage-dependent, alpha 1F subunit): acts upstream of or within, IMP (results in development of retina) PMID:21052544
- Large1 (LARGE xylosyl- and glucuronyltransferase 1): acts upstream of or within, IMP PMID:16111892
- Cln8 (CLN8 transmembrane ER and ERGIC protein): acts upstream of or within, IMP (results in development of retina) PMID:15565184; IMP PMID:21052544
- Pde6b (phosphodiesterase 6B, cGMP, rod receptor, beta polypeptide): acts upstream of or within, IMP PMID:21052544 | involved in, IBA; IEA
- Grm6 (glutamate receptor, metabotropic 6): acts upstream of or within, IMP (results in development of retina) PMID:21052544
- Mfsd8 (major facilitator superfamily domain containing 8): acts upstream of or within, IMP PMID:27654426
- Naglu (alpha-N-acetylglucosaminidase (Sanfilippo disease IIIB)): acts upstream of or within, IMP PMID:26607664
- Bbs10 (Bardet-Biedl syndrome 10): acts upstream of or within, IMP PMID:31302159; IMP PMID:36125046; IMP PMID:36700052
- Pdgfb (platelet derived growth factor subunit B): acts upstream of or within, IMP PMID:25224828
- Dram2 (DNA-damage regulated autophagy modulator 2): acts upstream of or within, IMP PMID:37691820
- Crb1 (crumbs family member 1, photoreceptor morphogenesis associated): acts upstream of or within, IMP PMID:22447858
- Mir96 (microRNA 96): acts upstream of or within, IGI with Mir182 (results in development of retina) PMID:23341629; IGI with Mir183 (results in development of retina) PMID:23341629; IGI with Mir182, Mir183 PMID:28819115
- Chd7 (chromodomain helicase DNA binding protein 7): involved in, IEA; ISO
- Mir182 (microRNA 182): acts upstream of or within, IGI with Mir183 (results in development of retina) PMID:23341629; IGI with Mir96 (results in development of retina) PMID:23341629; IGI with Mir183, Mir96 PMID:28819115
- Myh10 (myosin, heavy polypeptide 10, non-muscle): acts upstream of or within, IMP (results in development of retina) PMID:11283949; IMP (results in development of retina) PMID:9356462
- Nphp1 (nephronophthisis 1 (juvenile) homolog (human)): involved in, IMP PMID:19208653
- Grn (granulin): acts upstream of or within, IMP PMID:28728022
- Hps1 (HPS1, biogenesis of lysosomal organelles complex 3 subunit 1): acts upstream of or within, IMP (results in development of retina) PMID:21052544
- Cnga3 (cyclic nucleotide gated channel alpha 3): acts upstream of or within, IGI with Opn4 PMID:21124780; IGI with Gnat1 PMID:21124780 | involved in, IBA
- Prph2 (peripherin 2): acts upstream of or within, IMP (results in development of retina) PMID:15964665; IMP PMID:21052544; IGI with Rom1 (occurs in photoreceptor inner segment) PMID:28053051; IMP PMID:28053051
- Slc1a1 (solute carrier family 1 (neuronal/epithelial high affinity glutamate transporter, system Xag), member 1): involved in, IMP PMID:28703795
- Pax4 (paired box 4): involved in, IBA; IEA
- Cep290 (centrosomal protein 290): acts upstream of or within, IMP (results in development of retina) PMID:21052544; IMP PMID:31302159
- Tgif1 (TGFB-induced factor homeobox 1): acts upstream of or within, IDA (results in development of retina) PMID:18973577 | involved in, IEA
- Rpl24 (ribosomal protein L24): acts upstream of or within, IMP (results in development of retina) PMID:10049578; IMP PMID:9331275
- Lhx2 (LIM homeobox protein 2): acts upstream of or within, IGI with Pax6 PMID:19146846
- Arsg (arylsulfatase G): acts upstream of or within, IMP PMID:26975023
- Elp6 (elongator acetyltransferase complex subunit 6): acts upstream of or within, IMP PMID:27715390
- Nfia (nuclear factor I/A): acts upstream of or within, IMP PMID:31128945
- Gnb1 (guanine nucleotide binding protein (G protein), beta 1): acts upstream of or within, IMP PMID:21052544
- Zfp513 (zinc finger protein 513): involved in, ISS; IEA; ISO
- Cfd (complement factor D): acts upstream of or within, IGI with C3 (has input C3; has input Cfh) PMID:28057640; IGI with Cfh (has input C3; has input Cfh) PMID:28057640
- Lamc3 (laminin gamma 3): acts upstream of or within, IGI with Lamb2 (results in development of future diencephalon roof plate) PMID:19907020
- Cfh (complement component factor h): acts upstream of or within, IMP PMID:17921253; IGI with Cfd (has input Cfd; has input C3) PMID:28057640; IGI with C3 (has input Cfd; has input C3) PMID:28057640; IMP PMID:28057640 | acts upstream of or within positive effect, IMP PMID:30705315
- Mir183 (microRNA 183): acts upstream of or within, IGI with Mir182 (results in development of retina) PMID:23341629; IGI with Mir96 (results in development of retina) PMID:23341629; IGI with Mir182, Mir96 PMID:28819115
- Lrit1 (leucine-rich repeat, immunoglobulin-like and transmembrane domains 1): acts upstream of or within, IMP PMID:29590622
- Rp1l1 (retinitis pigmentosa 1 homolog like 1): involved in, IBA
- Jmjd6 (jumonji domain containing 6): acts upstream of or within, IMP (results in development of retina) PMID:15345036
- Clcn2 (chloride channel, voltage-sensitive 2): acts upstream of or within, IMP (results in development of retina) PMID:21052544
- Rarb (retinoic acid receptor, beta): acts upstream of or within, IGI with Rarg (results in development of retina) PMID:8681798
- Lama1 (laminin, alpha 1): acts upstream of or within, IMP (results in development of retina) PMID:21052544
- Ikzf1 (IKAROS family zinc finger 1): acts upstream of or within, IMP (results in development of retina) PMID:18940586
- Tub (TUB bipartite transcription factor): acts upstream of or within, IMP PMID:21052544
- Slc38a8 (solute carrier family 38, member 8): acts upstream of or within, IMP PMID:37862028
- Nr2e3 (nuclear receptor subfamily 2, group E, member 3): acts upstream of or within, IMP (results in development of retina) PMID:12407160; IMP PMID:21052544
- Gnat1 (G protein subunit alpha transducin 1): acts upstream of or within, IMP (results in development of retina) PMID:21052544; IGI with Cnga3 PMID:21124780; IGI with Opn4 PMID:21124780
- Nphp4 (nephronophthisis 4 (juvenile) homolog (human)): acts upstream of or within, IMP (results in development of retina) PMID:21052544
- C3 (complement component 3): acts upstream of or within, IGI with Cfd (has input Cfd; has input Cfh) PMID:28057640; IGI with Cfh (has input Cfd; has input Cfh) PMID:28057640
- Rorb (RAR-related orphan receptor beta): involved in, IMP PMID:23652001
- Pde6a (phosphodiesterase 6A, cGMP-specific, rod, alpha): acts upstream of or within, IMP (results in development of retina) PMID:21052544 | involved in, IBA; IEA
- Crx (cone-rod homeobox): acts upstream of or within, IMP (results in development of retina) PMID:21052544
- Pax6 (paired box 6): acts upstream of or within, IGI with Lhx2 PMID:19146846 | involved in, IBA; IEA
- Opn4 (opsin 4 (melanopsin)): acts upstream of or within, IGI with Cnga3 PMID:21124780; IGI with Gnat1 PMID:21124780
- Bax (BCL2-associated X protein): acts upstream of or within, IMP (results in development of optic nerve) PMID:9699561; IMP (results in development of retina inner nuclear layer) PMID:9699561; IMP (results in development of retina ganglion cell layer) PMID:9699561
- Scaper (S phase cyclin A-associated protein in the ER): acts upstream of or within, ISO PMID:28794130
- Rpgrip1 (retinitis pigmentosa GTPase regulator interacting protein 1): acts upstream of or within, IMP (results in development of retina) PMID:21052544
- Capsl (calcyphosine-like): acts upstream of or within, IMP PMID:39264149
- Nfix (nuclear factor I/X): acts upstream of or within, IMP PMID:31128945
- Rom1 (rod outer segment membrane protein 1): acts upstream of or within, IGI with Prph2 (occurs in photoreceptor inner segment) PMID:28053051; IMP (occurs in retina outer nuclear layer) PMID:28053051
- Ski (ski proto-oncogene): acts upstream of or within, IMP (results in development of ciliary body) PMID:17003410
- Ahi1 (Abelson helper integration site 1): acts upstream of or within, IMP PMID:20592197
- Uchl3 (ubiquitin carboxyl-terminal esterase L3 (ubiquitin thiolesterase)): acts upstream of or within, IMP (results in development of retina) PMID:21052544
- Bbs1 (Bardet-Biedl syndrome 1): acts upstream of or within, IMP PMID:31302159
- Agtpbp1 (ATP/GTP binding protein 1): acts upstream of or within, IMP PMID:21052544; IMP PMID:24791901
- Lpcat1 (lysophosphatidylcholine acyltransferase 1): acts upstream of or within, IMP (results in development of retina) PMID:21052544
- Pfdn5 (prefoldin 5): acts upstream of or within, IMP (results in development of retina) PMID:21052544
- Vax2 (ventral anterior homeobox 2): acts upstream of or within, IDA PMID:10595508
- Alms1 (ALMS1, centrosome and basal body associated): acts upstream of or within, IMP PMID:31302159
- Ndp (Norrie disease (pseudoglioma) (human)): acts upstream of or within, IMP PMID:9071226
- Slc4a5 (solute carrier family 4, sodium bicarbonate cotransporter, member 5): acts upstream of or within, IMP PMID:21705333
- Apc (APC, WNT signaling pathway regulator): acts upstream of or within, IMP (results in development of pigmented retinal epithelium) PMID:10982921
- Nr2e1 (nuclear receptor subfamily 2, group E, member 1): acts upstream of or within, IMP (results in development of neural retina) PMID:11997145; IMP (results in development of neural retina) PMID:16702404
- Rho (rhodopsin): acts upstream of or within, IMP (results in development of retina) PMID:21052544
- Rp1 (retinitis pigmentosa 1 (human)): acts upstream of or within, IMP (results in development of retina) PMID:21052544 | involved in, IBA
- Tcirg1 (T cell, immune regulator 1, ATPase, H+ transporting, lysosomal V0 protein A3): acts upstream of or within, IMP PMID:20711468
- Rd3 (retinal degeneration 3): acts upstream of or within, IMP PMID:21052544 | involved in, IMP PMID:8486383; IBA
- Lamb2 (laminin, beta 2): acts upstream of or within, IGI with Lamc3 (results in development of future diencephalon roof plate) PMID:19907020
- Nfib (nuclear factor I/B): acts upstream of or within, IMP PMID:31128945
- Dll1 (delta like canonical Notch ligand 1): involved in, IMP PMID:19389377
- Ntrk2 (neurotrophic tyrosine kinase, receptor, type 2): acts upstream of or within, IMP PMID:25542970

Genes annotated directly: involved in, IEA (6):
Dcx Neurod4 Pde6c Ret Serpinf1 Xrn2

Further genes annotated to more specific terms (103):
Actl6a, Acvr2b, Acvrl1, Arhgef15, Arl6, Atoh7, Atp2b4, Atp8a2, Bbs4, Bhlhe22, Bhlhe23, Bmpr2, Bsg, Cabp4, Casp2, Casz1, Ccdc66, Cdon, Cgnl1, Cldn19, Cldn3, Clic4, Col4a1, Crb2, Cyp1b1,
Dio3, Dscam, Fat3, Fjx1, Fos, Foxn4, Fzd4, Gnat2, Gpm6a, Grk1, Hcn1, Hif1a, Hipk1, Hipk2, Ihh, Impg2, Irx5, Irx6, Lrp5, Lrp6, Man2a1, Med1, Megf11, Mfsd2a, Mir124a-1,
Mir124a-2, Mir218-1, Mir218-2, Mir23a, Mir23b, Mir24-1, Mir24-2, Mir27a, Mir27b, Mllt11, Nectin3, Neurod1, Nrl, Nrp1, Pax2, Pdgfra, Pdgfrb, Prcd, Prdm1, Prom1, Prox1, Prox2, Psen1, Ptf1a, Ptn,
Ptprm, Rab11fip4, Rdh13, Rhoj, Rpgr, Rs1, Samd11, Samd7, Sdk1, Sdk2, Slc17a8, Slc4a7, Smarca4, Smarcd3, Sox2, Tfap2b, Tgfb1, Tgfb2, Thy1, Tmem135, Trpm1, Tspan12, Ttc8, Usp45, Vstm4,
Vsx1, Vsx2, Zhx2
